mitochondrial S-adenosyl-L-methionine transmembrane transport
Xenopus tropicalis, Gene Ontology annotations

The process in which S-adenosyl-L-methionine is transported across a mitochondrial membrane, into or out of the mitochondrion.

Identifier: GO:1990543
Parent terms: is a S-adenosyl-L-methionine transmembrane transport
Aspect: biological process
Evidence codes: ISS sequence or structural similarity

Genes annotated directly (1):
- slc25a26 (solute carrier family 25 (S-adenosylmethionine carrier), member 26): acts upstream of or within, ISS
